# RECOMBINANT TRANSFORMING GROWTH FACTOR

Organism: Homo sapiens
Source: DGIdb

Targets (22):
- ANPEP (alanyl aminopeptidase, membrane): NCI
- BDNF (brain derived neurotrophic factor): NCI
- CDK4 (cyclin dependent kinase 4): NCI
- COL1A2 (collagen type I alpha 2 chain): NCI
- F2R (coagulation factor II thrombin receptor): NCI
- FCGR2B (Fc gamma receptor IIb): NCI
- FLT3 (fms related receptor tyrosine kinase 3): NCI
- HPSE (heparanase): NCI
- LDLR (low density lipoprotein receptor): NCI
- MYOD1 (myogenic differentiation 1): NCI
- NR5A1 (nuclear receptor subfamily 5 group A member 1): NCI
- NTF3 (neurotrophin 3): NCI
- PAPPA (pappalysin 1): NCI
- PTGES (prostaglandin E synthase): NCI
- PTH1R (parathyroid hormone 1 receptor): NCI
- RNASEH2A (ribonuclease H2 subunit A): NCI
- RPL10 (ribosomal protein L10): NCI
- SMAD4 (SMAD family member 4): NCI
- SMTN (smoothelin): NCI
- SNW1 (SNW domain containing 1): NCI
- SULT2A1 (sulfotransferase family 2A member 1): NCI
- TBX21 (T-box transcription factor 21): NCI
